Gene list: PRKCA human kinase ARCHS4 coexpression
Species: Homo sapiens
Database: Enrichr library ARCHS4 Kinases Coexp
Set type: genes whose expression correlates most with the named gene across public RNA-seq samples
Resource: http://amp.pharm.mssm.edu/archs4

Genes (299):
AAK1 ABCA2 ABR AC074367.1 ADAM1A ADAM22 ADAM9 ADAMTS3 ADCY1 ADCYAP1R1 ADD1 ADGRB2 ADORA1 AFAP1 AGAP2 AJAP1 AK5 AKAP11 AKT3 AMER2 ANK2 AP2B1 APC ARHGAP21 ARHGEF12
ARHGEF17 ARHGEF25 ARHGEF9 ARNT2 ARSJ ASH1L ATP1A2 ATP1A3 ATP1B2 ATP2B2 ATP2B3 ATP2B4 ATP9A B3GAT1 BACE1 BLTP1 BMPR2 BSN C1orf198 C3orf70 CABP1 CADM2 CALM1 CALM3 CALU
CAMK2A CAMK2N1 CD99L2 CDC42BPA CDH13 CHN1 CIT CLIP2 CLIP3 CLSTN1 CNP CNTN1 CNTNAP1 CORO2B CPLX2 CRIM1 CSRP1 CTD-2302E22.1 CTIF CTNND2 CWF19L2 DAAM2 DDR2 DIRAS2 DKK3
DLG2 DLG4 DLGAP1 DNAJC6 DNM1 DNM3 DOCK3 DPY19L1 DST DYNC1H1 EDIL3 EEF1B2P8 ELFN2 EMC1 EPB41L2 FAIM2 FAM163B FAM168A FAM20B FBLN7 FGF1 FMN2 FMNL2 FRMD5 FRMD6
FRMPD4 GABBR1 GABRA4 GALNT18 GAS7 GFAP GFRA2 GNAO1 GPR158 GPRC5B GRAMD1B GRIA2 GRIN1 GRIN2A GRM5 GTF2F2P1 GUCY1A2 HCN2 HIPK2 HPCAL4 HSPB1P1 IDS IL6ST JPH4 KCNA1
KCNA2 KCNC2 KCNH1 KCNJ10 KCNJ9 KCNMA1 KCNS2 KCNT1 KCTD17 KIAA0513 KIAA1549L KIF3C KIF5A LAYN LCOR LGI3 LONRF2 LOXL2 LPAR1 LYNX1 MAP1A MAP2 MAP4 MAPK8IP1 MCFD2
MICAL2 MPRIP MTCL1 MTSS2 MTURN MYLK MYO5A MYOF MYT1L NACC2 NAPB NCDN NCS1 NDRG2 NDRG4 NFASC NFIB NFIX NGEF NIPAL3 NKAIN2 NPTXR NT5E NTRK3 OPCML
OSMR PACSIN1 PCDH19 PCDHGA4 PCDHGA7 PCDHGB2 PCDHGC3 PCDHGC5 PDE4D PEG3 PEX5L PHB1P11 PHF24 PHLDB1 PHYHIP PI4KA PLCB1 PLEKHB1 PLXNB3 PNMA2 POU6F1 PPP2R2C PPP3R1 PRKAR1B PRKCE
PRNP PSD3 PTPN11 PUM2 RAB6B RAPGEF4 RAPGEF5 RASGRF2 RBM5 RGS7 ROCK2 RP11-147K6.1 RP11-173A8.2 RP11-270C12.3 RP11-349G13.1 RP11-366M4.11 RP11-520H14.1 RP11-524C21.1 RP11-550C4.4 RP11-925D8.1 RP4-583P15.14 RPH3A RPL12P43 RPL7AP2 RPS4XP23
SCAMP5 SCARA3 SCD5 SCN2A SCN8A SEMA5A SEPTIN8 SHC3 SLC12A5 SLC17A7 SLC1A2 SLC1A3 SLC22A17 SLC24A2 SLC25A23 SLC4A4 SLC6A17 SLC6A7 SNAP25 SNAP91 SNCB SNPH SORT1 SPARCL1 SPIRE1
SPOCK1 SPTAN1 SPTBN1 SPTBN4 SRGAP2C STX1B STXBP1 SUMO2P20 SV2B SYN1 SYN2 SYNE1 SYNJ1 SYNJ2 SYT1 SYT11 SYT16 TANC2 THRA TIMP2 TIMP3 TLN2 TMEM245 TMOD2 TMPPE
TNR TPPP TPRKBP2 TRAM2 TRIM2 TRIM9 TRIO TSPYL2 TTBK1 UACA UBASH3B UNC13A UNC80 USP31 VXN YWHAG YWHAH ZBTB4 ZCCHC24 ZFP91 ZHX3 ZMAT3 ZNF365 ZNF621
